Disease: developmental and epileptic encephalopathy 19
Species: Xenopus tropicalis
Database: Alliance of Genome Resources disease annotations
Description: A developmental and epileptic encephalopathy characterized by onset of seizures in the first year of life and mild to moderate impaired intellectual development that has material basis in heterozygous mutation in the GABRA1 gene on chromosome 5q34.
Identifier: DOID:0080431
Synonyms: DEE19; early infantile epileptic encephalopathy 19; EIEE19
Parent terms: is a early infantile epileptic encephalopathy; is a autosomal dominant disease; is a developmental and epileptic encephalopathy
Evidence codes: IEA electronic annotation

Associated genes (1):
- gabra1 (gamma-aminobutyric acid (GABA) A receptor, alpha 1): implicated via orthology, IEA based on GABRA1 (Hsa)
